Pathway: Protein Synthesis: Glycine
Species: Homo sapiens
Database: PathWhiz, Enrichment Map gene sets
Identifier: PW112928

Genes (80):
RPS10, RPL27, RACK1, RPL10A, RPL8, RPL36, RPS24, RPL9P8, RPL13A, RPS3A, RPL31, RPS9, RPS16, RPS8, RPS11, RPS23, RPLP2, RPS3, RPS2, RPS13, RPL23A, RPS18, RPL41, RPL34, RPLP1,
RPL35A, RPL29, RPL18, RPS26, RPL11, RPS4X, RPL15, RPL4, RPS5, RPL17, RPL24, RPL12, RPL30, RPL35, RPL3, RPL38, RPL37, RPL39, RPS29, RPL26, RPS12, GARS1, RPL22, RPL37A, RPS6,
RPS19, RPS14, RPSA, RPL7A, RPS17, RPL6, RPL19, RPL10, RPS7, RPS20, RPL36A, RPS15A, RPL14, RPL13, RPL5, RPL32, RPL21, RPL27A, RPL18A, RPL23, RPS25, RPS28, RPL28, RPLP0, UBA52,
RPS21, RPS27, FAU, RPL7, RPS15
